# TG(16:1(9Z)/14:1(9Z)/18:3(9Z,12Z,15Z))

Organism: Homo sapiens
Source: Harmonizome dataset HMDB Metabolites of Enzymes
Set type: metabolite
Association: protein-metabolite associations by manual literature curation
Measurement: association by literature curation

Genes (34):
- SLC27A1 (solute carrier family 27 member 1)
- DGAT2 (diacylglycerol O-acyltransferase 2)
- CEL (carboxyl ester lipase)
- CETP (cholesteryl ester transfer protein)
- LIPG (lipase G, endothelial type)
- APOC3 (apolipoprotein C3)
- CPT2 (carnitine palmitoyltransferase 2)
- MGLL (monoglyceride lipase)
- MOGAT2 (monoacylglycerol O-acyltransferase 2)
- PNPLA4 (patatin like domain 4, phospholipase and triacylglycerol lipase)
- CPT1B (carnitine palmitoyltransferase 1B)
- DGAT1 (diacylglycerol O-acyltransferase 1)
- CD36 (CD36 molecule (CD36 blood group))
- PNLIPRP2 (pancreatic lipase related protein 2 (gene/pseudogene))
- PNLIP (pancreatic lipase)
- APOB (apolipoprotein B)
- PNLIPRP1 (pancreatic lipase related protein 1)
- CES1 (carboxylesterase 1)
- PLB1 (phospholipase B1)
- LIPA (lipase A, lysosomal acid type)
- P4HB (prolyl 4-hydroxylase subunit beta)
- APOA1 (apolipoprotein A1)
- LIPC (lipase C, hepatic type)
- LIPF (lipase F, gastric type)
- LPL (lipoprotein lipase)
- APOE (apolipoprotein E)
- APOA5 (apolipoprotein A5)
- MOGAT1 (monoacylglycerol O-acyltransferase 1)
- APOA4 (apolipoprotein A4)
- MOGAT3 (monoacylglycerol O-acyltransferase 3)
- MTTP (microsomal triglyceride transfer protein)
- LIPE (lipase E, hormone sensitive type)
- PNPLA3 (patatin like domain 3, 1-acylglycerol-3-phosphate O-acyltransferase)
- CPT1A (carnitine palmitoyltransferase 1A)

Link: http://www.hmdb.ca/metabolites/HMDB48582
